ZNF511 (zinc finger protein 511)
Homo sapiens, ChEA3 tissue library, innate immunity

Content: genes co-expressed with the factor in samples of this tissue

Co-expressed genes (300):
MRPL43, NOL12, LSM10, COPE, JTB, IDH3B, FAU, ATP5MC2, STX10, RGS19, EIF3K, POLR2G, SLC39A3, PMF1, OXLD1, WDR83OS, PGLS, CYC1, NDUFS7, RPL18, VPS25, RNF7, PYCARD, DDX28, SUPT4H1,
UQCRFS1, IDH3G, CYB561D2, ARF5, BABAM1, NAA10, MRPS34, NDUFB10, PRELID1, VPS28, GSTP1, GMFG, DGUOK, NAPRT, YIF1B, TMEM179B, LAMTOR5, TMEM147, RNASEK, NMRAL1, PHKG2, TOR2A, CMTM7, SSNA1, MIEN1,
ZSWIM7, ECH1, NDUFS3, ARRDC1, DCTN3, SLX1A, CHCHD2, OAZ1, MRPS12, PSMB3, SCAND1, HIGD2A, MPG, EIF3G, DGCR6L, NAA38, NDUFAF3, SNRPC, MRPS11, B9D2, SHKBP1, CATSPER1, NEDD8, CARD19, RPUSD1,
MRPL55, COX14, STXBP2, NT5C, ATP5PO, TXN2, TARBP2, SELENOH, TSPO, PSMB1, TMEM205, CNPY2, POLR1D, UQCRC1, POLR2E, PSMD9, ZNF524, NXT1, TIMM17B, TWF2, LAMTOR4, SIGIRR, YDJC, MAF1, CNPY3,
TMEM256-PLSCR3, COX5A, RPS6KB2, ATP6V0B, RPL29, MRPL16, POP7, RPL8, BCKDK, ATP5F1D, RPS15, DEDD2, ATP5MG, MRPL11, HSD17B10, TIMM13, SLC25A39, MRPL34, CHMP6, MRPS15, TUFM, ATRAID, KRT10, SIVA1, PSMA7,
OTUB1, POLR2J, SSU72, APRT, LIMD2, ATP5IF1, GPS1, FAM156B, ALKBH3, RPS13, NDUFB7, NDUFS8, MRPS7, JAGN1, THOC6, ILK, ALKBH7, EIF4EBP1, ALG3, ACOT8, DUSP23, CHCHD5, SPSB3, GPAA1, DNTTIP1,
SF3B5, TRAPPC5, ERGIC3, SSR2, ELOF1, SHARPIN, EXOSC1, LYPLA2, NUDT16L1, PSMB7, SMIM26, PEF1, COMMD9, PSMB10, BOLA1, AGPAT2, COA3, LST1, EEF1D, LAT2, CSNK2B, ABT1, MRPL21, MRPL20, ZDHHC12,
GABARAP, TMEM208, RPP21, PSMG3, SLC25A11, REEP4, NDUFA2, UBL7, KRTCAP2, EIF6, ARL6IP4, RALY, DHRS7B, UFC1, PFDN1, MRPL38, NDUFA11, SRP14, TIMM23, C14orf119, C1orf162, RPL18A, TOMM22, CORO1A, GRHPR,
GFUS, RITA1, COX6B1, AUP1, C19orf53, ATP5MJ, PARK7, ZNF581, TKT, NME3, DDT, RTRAF, PSENEN, RPP25L, OVCA2, PSTPIP1, PUSL1, AIP, EMC6, PTRHD1, NDUFAB1, COX8A, DPY30, METTL26, MRPL53,
SULT1A3, UBL5, POLR2I, CHCHD1, SURF1, MRPL51, NELFE, ZNF706, UQCR11, SDHB, SPSB2, GSTK1, RPL31, PSMD4, CIAO2B, SNRPD2, POP5, ARPC3, ATP5MC1, C11orf98, GUK1, SULT1A4, PARL, RPS16, YIF1A,
TMEM216, GYG1, PSMC5, MVB12A, ABTB1, COMMD5, TAFAZZIN, PSMB4, SLC61A1, SRA1, FIBP, MICOS13, HDDC3, VSIR, RNF166, UQCRQ, PEX16, ARPC1B, NOSIP, GMPR2, ARPC4, KXD1, SMIM20, RPUSD3, PMPCA,
ATP5MC3, SERP1, SLC39A4, EIF2B4, SLC46A2, STK16, DAGLB, IRF3, RIN3, COA4, METTL23, PSMB6, SLC25A6, ANTKMT, MRPL33, BRMS1, APEH, RABAC1, TMEM39B, LSM7, NDUFA8, MRPL28, MYL12B, UBE2I, CDK5RAP1
